Phenotype: small prostate gland ventral lobe
Species: Mus musculus
Database: Mouse Genome Informatics, Mammalian Phenotype annotations of single-gene genotypes
Description: reduced size of the rodent prostate lobe that is located below the ventral aspect of the bladder neck
Identifier: MP:0000661
Synonyms: decreased prostate gland ventral lobe size; small ventral prostate gland; small VP
Parent terms: is a abnormal prostate gland ventral lobe morphology
Child terms with annotated genes: decreased prostate gland ventral lobe weight (6)

Genes whose perturbation gives this phenotype (2):
- Nkx3-1 (NK3 homeobox 1): Nkx3-1<tm1Siz>/Nkx3-1<tm1Siz> PMID:11002344
- Hoxa13 (homeobox A13): Hoxa13<Hd>/Hoxa13<+> PMID:10210434

Further genes annotated to more specific terms (6):
Ar, Ghr, Hsd17b3, Nog, Plag1, Prl
